# Indolent Systemic Mastocytosis

Organism: Homo sapiens
Source: Enrichr library DisGeNET
Set type: genes associated with a disease
Resource: https://www.disgenet.org

Genes (10):
- ACADM (acyl-CoA dehydrogenase medium chain)
- ISG20 (interferon stimulated exonuclease gene 20)
- CLEC11A (C-type lectin domain containing 11A)
- IL2RA (interleukin 2 receptor subunit alpha)
- NRAS (NRAS proto-oncogene, GTPase)
- TNFRSF8 (TNF receptor superfamily member 8)
- HMOX1 (heme oxygenase 1)
- CDH15 (cadherin 15)
- KIT (KIT proto-oncogene, receptor tyrosine kinase)
- IL6 (interleukin 6)
